Organism: Mus musculus
Source: Rat Genome Database disease ontology annotations
Further genes annotated only to more specific terms: 693
Evidence codes: EXP inferred from experiment; IDA direct assay; IEP expression pattern; IMP mutant phenotype; ISO sequence orthology

Genes annotated directly (41):
- Ccl11 (C-C motif chemokine ligand 11): ISO from CTD PMID:17085522
- Ccl6 (C-C motif chemokine ligand 6): EXP from CTD PMID:17085522
- Ccl8 (C-C motif chemokine ligand 8): ISO from CTD PMID:17085522
- Ccl9 (C-C motif chemokine ligand 9): EXP from CTD PMID:17085522
- Ccr3 (C-C motif chemokine receptor 3): ISO from CTD PMID:20022477
- Cldn4 (claudin 4): ISO from CTD PMID:30608172
- Cldn5 (claudin 5): ISO from CTD PMID:30608172
- Cxcl1 (C-X-C motif chemokine ligand 1): ISO from CTD PMID:23056391
- Cxcl3 (C-X-C motif chemokine ligand 3): ISO from CTD PMID:23056391
- Cxcl5 (C-X-C motif chemokine ligand 5): IEP PMID:18417511
- Cysltr1 (cysteinyl leukotriene receptor 1): sexual dimorphism, ISO PMID:36034974
- F2rl1 (F2R like trypsin receptor 1): ISO PMID:20186875
- Hrh1 (histamine receptor H1): ISO from CTD PMID:12095164
- Hspa5 (heat shock protein family A (Hsp70) member 5): ISO from CTD PMID:24211530
- Il10 (interleukin 10): IDA PMID:20583974
- Il13 (interleukin 13): IEP PMID:19564030 | susceptibility, ISO PMID:18849614
- Il15 (interleukin 15): ISO from CTD PMID:18394133
- Il1a (interleukin 1 alpha): IMP PMID:12663678
- Il1b (interleukin 1 beta): IMP PMID:12663678
- Il1rl1 (interleukin 1 receptor-like 1): IMP PMID:25746970
- Il1rn (interleukin 1 receptor antagonist): IMP PMID:12663678
- Il27 (interleukin 27): IMP PMID:20817868
- Il33 (interleukin 33): treatment, IDA PMID:25424936
- Il4 (interleukin 4): IMP PMID:21343358; ISO from CTD PMID:18394133
- Il6 (interleukin 6): ISO from CTD PMID:18394133
- Mbl2 (mannose-binding lectin (protein C) 2): susceptibility, ISO PMID:16487239
- Mt1 (metallothionein 1): EXP from CTD PMID:17085522
- Mt2 (metallothionein 2): EXP from CTD PMID:17085522
- Nos2 (nitric oxide synthase 2, inducible): IDA PMID:19800904 | treatment, ISO PMID:21983654
- Nos3 (nitric oxide synthase 3, endothelial cell): ISO PMID:18086269
- Ptpn6 (protein tyrosine phosphatase, non-receptor type 6): ISO from CTD PMID:18441283
- Serpine1 (serine (or cysteine) peptidase inhibitor, clade E, member 1): ISO from CTD PMID:24211530
- Slc30a4 (solute carrier family 30 (zinc transporter), member 4): ISO from CTD PMID:17085522
- Slc39a1 (solute carrier family 39 (zinc transporter), member 1): ISO from CTD PMID:17085522
- Slc39a14 (solute carrier family 39 (zinc transporter), member 14): ISO from CTD PMID:17085522
- Slc39a4 (solute carrier family 39 (zinc transporter), member 4): ISO from CTD PMID:17085522
- Tlr4 (toll-like receptor 4): ISO from CTD PMID:10835634 | susceptibility, ISO PMID:21704886
- Tnf (tumor necrosis factor): ISO from CTD PMID:18394133
- Tslp (thymic stromal lymphopoietin): ISO from CTD PMID:28329851
- Upp1 (uridine phosphorylase 1): ISO from CTD PMID:24211530
- Vegfa (vascular endothelial growth factor A): ISO from CTD PMID:30608172

Disease: respiratory allergy
An allergic disease that is located in the respiratory tract.
Identifier: DOID:0060496
Synonyms: airway allergy; airway hyper responsiveness; respiratory hypersensitivities; respiratory hypersensitivity
Parent terms: is a respiratory system disease; is a Immediate Hypersensitivity
Child terms with annotated genes: berylliosis (11); allergic bronchopulmonary aspergillosis (13); asthma (681); allergic rhinitis (131); extrinsic allergic alveolitis (34); Allergic Rhinosinusitis (1); Ige Responsiveness, Atopic (7); allergic asthma (55)
